Organism: Saccharomyces cerevisiae S288C
Source: Saccharomyces Genome Database phenotype annotations

Genes whose perturbation gives this phenotype (1):
- CPR1 (peptidylprolyl isomerase CPR1): null, classical genetics PMID:17116574

Phenotype: vegetative growth: absent (hydrogen peroxide)
Parent terms: is a vegetative growth: absent
